Organism: Mus musculus
Source: miEAA, GO Annotations indirect mature

microRNAs (25):
- mmu-miR-3470a
- mmu-miR-484
- mmu-miR-296-3p
- mmu-miR-101a-3p
- mmu-miR-199a-3p
- mmu-miR-709
- mmu-miR-342-5p
- mmu-miR-19a-3p
- mmu-miR-674-5p
- mmu-miR-150-5p
- mmu-miR-125b-5p
- mmu-miR-758-3p
- mmu-miR-124-3p
- mmu-miR-29a-3p
- mmu-miR-214-3p
- mmu-miR-29b-1-5p
- mmu-miR-149-5p
- mmu-miR-182-5p
- mmu-let-7b-5p
- mmu-miR-298-5p
- mmu-miR-351-5p
- mmu-miR-15a-5p
- mmu-miR-532-3p
- mmu-miR-155-5p
- mmu-miR-3473d

microRNA set: positive regulation of I-kappaB phosphorylation (GO:1903721)
